PMC4419418-13104 2015 1136 MOESM3 ESM.xls-CommReg Up In dwarf-entites-Name
Homo sapiens, Enrichr library Rummagene signatures

Study: PMC4419418
Set type: gene sets mined from supplementary tables of open-access papers
Resource: https://rummagene.com/

Labelled up (1443):
A2M, AADAC, AATF, ABCB1, ABCC4, ABCC9, ABCG5, ABLIM1, ABLIM3, ACACA, ACAD9, ACE, ACHE, ACTN1, ACVR2A, ADAM10, ADAM12, ADAM17, ADAM19, ADAMTS10, ADAMTS2, ADAP1, ADAP2, ADCYAP1, ADGRB3,
ADM, ADORA1, ADORA2A, ADORA2B, ADORA3, ADRB1, ADRB2, ADSS1, AGER, AGRN, AGT, AGTR1, AGTR2, AHCY, AHR, AKAP12, AKT1, AKT2, ALB, AMBP, AMH, AMPD3, AMPH, ANG, ANGPT1,
ANXA1, ANXA5, APBB1, APC, APEX1, APOA1, APOE, APP, AR, AREG, ARF1, ARF6, ARFGAP1, ARHGEF1, ARHGEF7, ARID1B, ARL4D, ARMCX1, ARRB1, ARRB2, ASB13, ASF1A, ASPSCR1, ASZ1, ATF1,
ATF2, ATF3, ATF4, ATF5, ATF7, ATG5, ATM, ATP11C, ATP6V1H, ATP8A2, ATR, AURKA, AURKB, AVP, AXIN1, B2M, B3GALT2, B4GALT1, B4GALT6, BAG1, BAG5, BARD1, BARX2, BAX, BBS2,
BCAR1, BCAR3, BCKDHA, BCL2, BCL2L1, BCL2L11, BCL3, BCL6, BCO1, BCR, BDNF, BET1, BFAR, BGLAP, BGN, BHLHE40, BIRC6, BMP2, BMP4, BMPR1A, BMPR2, BORCS8-MEF2B, BPTF, BRCA1, BRMS1,
BRWD1, BTC, BTG2, BTK, BTRC, BUB1B, C1QA, C1QTNF12, C8orf44-SGK3, C9, CA13, CABP5, CACNA1A, CACUL1, CALCA, CAMK2G, CAMK4, CARM1, CARTPT, CASP3, CASP7, CASP8, CASP9, CAST, CAT,
CAV1, CBL, CBLB, CBS, CCK, CCKBR, CCL11, CCL13, CCL17, CCL18, CCL19, CCL2, CCL21, CCL22, CCL3, CCL3L1, CCL3L3, CCL4, CCL4L1, CCL4L2, CCL5, CCL8, CCN1, CCN2, CCN4,
CCNA2, CCND1, CCND3, CCNE1, CCNE2, CCR2, CCR5, CD14, CD163, CD19, CD1D, CD2, CD22, CD244, CD247, CD27, CD28, CD2BP2, CD34, CD4, CD40, CD40LG, CD44, CD5, CD68,
CD7, CD70, CD72, CD80, CD82, CD86, CD8A, CDC25A, CDC25C, CDC42, CDCA5, CDH1, CDH15, CDH17, CDH2, CDH26, CDH9, CDIPT, CDK2, CDK4, CDK5, CDK6, CDK7, CDK9, CDKN1A,
CDKN1B, CDKN2A, CDKN2D, CDX2, CEACAM1, CEACAM5, CEACAM6, CEACAM7, CEBPA, CEBPB, CEBPD, CELF1, CES1, CES1P1, CFTR, CGA, CHEK1, CHEK2, CHRM1, CHRNE, CHUK, CIITA, CISH, CLDN19, CLEC7A,
CLIP3, CLK3, CMA1, CMKLR1, CNIH3, CNKSR2, CNN2, CNN3, CNP, CNR1, CNTF, CNTN6, COL1A1, COL2A1, COP1, CORO1C, CP, CR2, CREB1, CREB3, CREBBP, CREM, CRH, CRP, CRTAP,
CRYGS, CSF1, CSF2, CSF3, CSH1, CSH2, CSHL1, CSK, CSNK1A1, CSNK1D, CSNK1E, CSPG4, CSPG5, CTBS, CTH, CTLA4, CTNNB1, CTNNBIP1, CTSB, CTSD, CTSE, CTSG, CTSW, CUX1, CXCL1,
CXCL11, CXCL12, CXCL2, CXCL3, CXCL9, CXCR2, CXCR3, CXCR4, CYCS, CYP19A1, CYP2A13, CYP2A6, CYP2A7, CYP2E1, CYTH2, DAPK3, DCC, DCN, DDC, DDIT3, DDX21, DECR1, DEFB1, DEGS1, DENND10,
DENND10P1, DERL2, DES, DESI2, DEXI, DHX35, DKK1, DLEC1, DLK1, DMPK, DMXL1, DNAI1, DNAJC4, DNASE1, DNMT1, DNMT3B, DOK1, DPM2, DPP4, DRD1, DRD2, DST, DTYMK, DUSP1, DUSP2,
DUSP4, DVL1, DVL1P1, DYNLT1, E2F1, E2F2, E2F3, EBF1, EBF2, EBF3, EDAR, EDN1, EEF1A2, EEFSEC, EFHD2, EGF, EGFR, EGR1, EIF2AK2, EIF2S1, ELANE, ELF1, ELF3, ELF4, ELOF1,
ENPP3, ENTPD2, ENTPD3, EP300, EPB41L2, EPB41L5, EPHA1, EPHA3, EPHA4, EPHB2, EPHB4, EPHX1, EPO, ERBB2, ERBB3, ERCC1, ERCC2, ERCC3, ESR1, ESR2, ESRRA, ETHE1, ETS1, ETS2, ETV4,
EXTL3, EYA3, F10, F2, F2R, F2RL1, F2RL2, F2RL3, F3, FABP6, FAIM, FAM3A, FAS, FASLG, FBN1, FBXW4, FBXW8, FCER2, FCGR1A, FCGR1BP, FCGR2A, FCGR2B, FCGR2C, FCGR3A, FCGR3B,
FDX1, FEN1, FER, FERMT2, FGF1, FGF10, FGF2, FGF23, FGF7, FGFR1, FHAD1, FHOD1, FKBP10, FKBP1A, FKBP1C, FLII, FLNA, FLRT3, FLT1, FLT3LG, FMO1, FN1, FOS, FOSL2, FOXA2,
FOXM1, FOXN3, FOXO1, FRZB, FSHR, FSTL5, FUBP1, FURIN, FUT1, FUT4, FXYD1, FXYD6, FXYD6P3, FYN, FZD6, GAB1, GABBR1, GABRD, GADD45A, GAL, GALNT13, GALNT3, GALNT7, GAPDH, GATA1,
GATA2, GATA3, GATA6, GATB, GBP1, GBP2, GBP3, GCA, GCFC2, GCG, GCK, GCLC, GDF3, GDF6, GDNF, GFAP, GH1, GH2, GHR, GHRH, GHRL, GIP, GIT1, GJA1, GJB2,
GLI1, GMFB, GNA12, GNAI1, GNAO1, GNAQ, GNB5, GNPDA1, GNRH1, GOPC, GP6, GPR173, GPR174, GPR39, GPRC5B, GPT, GRAP, GRAP2, GRAPL, GRIP1, GRK2, GRK4, GRK5, GRP, GSK3A,
GSK3B, GSR, GTF2I, GUCA2A, GUCY2F, GYS1, H2AX, H3C13, H3C14, H3C15, H3C2, HAGH, HBB, HBD, HBEGF, HBP1, HDAC1, HDAC9, HEMK1, HERPUD1, HES1, HEXA, HFM1, HGF, HHAT,
HHIP, HIF1A, HIPK2, HK1, HLA-DQA1, HLA-DQA2, HLCS, HMGA2, HMGB1, HMOX1, HNF1A, HNF4A, HNRNPK, HOMER1, HOXA9, HP, HPR, HPSE, HRAS, HSD11B1, HSD17B2, HSD3B1, HSD3B2, HSF2BP, HSP90AA1,
HSP90AA4P, HSPA13, HSPA14, HSPA1A, HSPA8, HSPA9, HSPB2, HSPD1, HSPE1, HTR2A, HTR2C, HUS1, IAPP, ICAM1, ICAM2, IFI35, IFNA1, IFNA10, IFNA13, IFNA14, IFNA16, IFNA17, IFNA2, IFNA21, IFNA4,
IFNA5, IFNA6, IFNA7, IFNA8, IFNB1, IFNG, IFRD1, IGF1, IGF1R, IGF2, IGFBP1, IGFBP2, IGFBP3, IGFBP4, IGFBP5, IGSF8, IHH, IKBKB, IKBKE, IKZF1, IL10, IL11, IL12A, IL12B, IL13,
IL15, IL15RA, IL16, IL17A, IL17F, IL17RA, IL18, IL18BP, IL1A, IL1B, IL1R1, IL2, IL21, IL22, IL24, IL2RA, IL3, IL4, IL5, IL6, IL6R, IL6ST, IL7, IL9, ILK,
INHBA, INPP5D, INPPL1, INS, IRAK1, IRF1, IRF2, IRF3, IRF4, IRF5, IRF6, IRF8, IRF9, IRS1, IRS2, ITGA2B, ITGA4, ITGAM, ITGB1, ITGB2, ITIH2, ITK, JAK2, JDP2, JMJD6,
JOSD2, JUN, JUNB, JUND, JUP, KAT2A, KAT2B, KAT5, KCNQ1, KDR, KIF17, KIF5C, KIFC3, KIR2DL1, KIR2DL2, KIR2DL3, KIR2DL4, KIR2DL5A, KIR2DL5B, KIR2DP1, KIR2DS1, KIR2DS2, KIR2DS3, KIR2DS4, KIR2DS5,
KIR3DL1, KIR3DL2, KIR3DL3, KIR3DP1, KIR3DS1, KIT, KITLG, KLF1, KLF4, KLF5, KLF6, KLHL21, KLK1, KLRB1, KLRC4-KLRK1, KLRK1, KMT2A, KMT2C, KNG1, KPNA2, KRT6A, KRT6B, KRT6C, KYAT1, L1CAM,
LACTB, LALBA, LAT, LATS1, LBR, LCK, LDLR, LEF1, LEP, LEPR, LGALS3, LGMN, LHX3, LIF, LIPE, LITAF, LMNA, LOXL4, LPL, LRG1, LRP1, LRP5, LRPAP1, LRRFIP1, LSM1,
LTA, LTBP1, LTBR, LTF, LUM, LYN, LZTR1, MAD1L1, MAD2L1, MADCAM1, MAF, MAGED1, MAGEH1, MAGOH, MALT1, MAP1B, MAP2K1, MAP2K2, MAP2K3, MAP2K4, MAP2K6, MAP2K7, MAP3K1, MAP3K10, MAP3K11,
MAP3K12, MAP3K2, MAP3K3, MAP3K4, MAP3K5, MAP3K7, MAP4K1, MAPK1, MAPK11, MAPK12, MAPK13, MAPK14, MAPK3, MAPK7, MAPK8, MAPK8IP1, MAPK9, MAPKAP1, MAPKAPK2, MATR3, MAX, MAZ, MBL2, MC5R, MCOLN1,
MDGA2, MDM2, MED26, MEF2A, MEF2B, MEF2C, MEF2D, MELK, MEN1, MET, MICA, MICB, MIF, MIP, MKNK1, MLLT3, MLXIPL, MME, MMP14, MMP3, MMP7, MMP9, MNT, MOGS, MOV10L1,
MPDZ, MPL, MR1, MRAP, MRPL39, MRPS12, MSH3, MSTN, MSX2, MTAP, MTG1, MTOR, MTX1, MUC1, MUC5AC, MYB, MYBL2, MYCN, MYD88, MYF5, MYF6, MYH11, MYOD1, MYOG, MZF1,
NAA80, NAGK, NAGLU, NCAM1, NCK1, NCOA1, NCSTN, NEB, NECTIN1, NET1, NF1, NF2, NFATC1, NFATC3, NFATC4, NFE2L2, NFIC, NFKB1, NFKBIA, NFKBID, NFX1, NFYA, NGF, NGFR, NHERF1,
NKX2-1, NKX2-5, NLK, NMI, NOG, NOL9, NOP14, NOS1, NOS2, NOS3, NOTCH1, NOTCH3, NOTCH4, NOVA1, NPM1, NPM2, NPPA, NPPB, NPPC, NPR1, NPTX2, NPY, NR0B2, NR1H3, NR1H4,
NR1I2, NR1I3, NR2F1, NR3C1, NR3C2, NR4A1, NR4A3, NR5A1, NR5A2, NRDC, NRF1, NRG1, NRG3, NTF3, NTN1, NTRK1, NTS, NUBPL, NUDT8, NUMBL, NUP205, NXPH3, OAS1, OPRK1, OPRL1,
OPRM1, OS9, OSM, OSR1, OXT, P2RX1, P2RX7, P4HTM, PAK2, PAPOLG, PARP1, PAWR, PAX3, PAX5, PAX6, PCID2, PCK2, PCLAF, PCNA, PCSK1, PCSK5, PDCD1, PDCD6IP, PDE2A, PDGFB,
PDGFRB, PDIA3, PDLIM5, PDX1, PDZD11, PEMT, PF4, PF4V1, PGA3, PGA4, PGA5, PGR, PHACTR3, PHB1, PHB2, PHEX, PHIP, PHOSPHO1, PHYHIP, PIAS2, PIAS4, PIGF, PIK3CG, PIK3R1, PITX1,
PITX2, PKD1, PKIB, PKLR, PLA2G10, PLA2G1B, PLAG1, PLAGL2, PLCG1, PLCG2, PLD1, PLD2, PLEC, PLEKHA2, PLEKHO1, PLG, PLK1, PLP1, PLXNB1, PML, PNOC, POC1B, PODXL, POLR2C, POLR2F,
POMC, PON2, POR, POU1F1, POU2F1, POU4F1, POU4F2, PPARA, PPARD, PPARG, PPARGC1A, PPFIBP2, PPIL2, PPM1A, PPM1B, PPP1R3A, PPP2R3B, PPP2R5B, PPP3CB, PRDM1, PRDX2, PRKAG2, PRKCA, PRKCB, PRKCD,
PRKCE, PRKCG, PRKCI, PRKCQ, PRKCZ, PRKD1, PRKG1, PRKRA, PRL, PRLR, PRNP, PRPF18, PRPSAP1, PRRT2, PRSS12, PRSS22, PRTN3, PSEN1, PSG1, PSG3, PSG4, PSG6, PSG7, PSG8, PSG9,
PSMA2, PSMD5, PSMF1, PTAFR, PTEN, PTGDS, PTGER2, PTGES2, PTGR1, PTGS2, PTH, PTHLH, PTK2, PTK2B, PTK6, PTPN1, PTPN11, PTPN2, PTPN22, PTPN6, PTPRC, PTPRJ, PUM3, PUS7, PXN,
QKI, R3HDM2, RAB1A, RAB5A, RAD1, RAD17, RAF1, RALGDS, RAN, RANBP3, RANGAP1, RARA, RASSF1, RB1, RBCK1, RBM7, RBPJ, RCC1, REL, RELA, RELB, REN, RENBP, RETN, RFX1,
RFX5, RHBDL2, RHOA, RHOB, RLBP1, RNASE2, RNASE3, RNF19A, RPE65, RPL3L, RPS6, RPS6KA1, RPS6KA2, RPS6KA3, RPS6KA5, RPS6KA6, RPS6KB1, RUNX1, RUNX2, RUNX3, RUSC2, RUVBL1, RUVBL2, RXRA, S100A1,
S100B, SAA1, SAA2, SAFB, SAG, SALL1, SATB1, SCFD1, SCN2A, SEC13, SELE, SELL, SELPLG, SEMA3D, SERPINA1, SERPINB3, SERPINB4, SERPINE1, SFRP1, SFTPA1, SFTPA2, SFTPD, SGK1, SGK3, SGSM3,
SH3KBP1, SHB, SHC1, SHH, SHOC2, SIAH1, SIRPA, SIRT1, SLC11A1, SLC19A2, SLC23A1, SLC25A37, SLC25A5, SLC29A1, SLC2A10, SLC34A1, SLC44A1, SLC45A1, SLC5A5, SLC6A20, SLCO1B1, SLCO1B3, SLCO1B7, SLCO2A1, SLPI,
SMAD1, SMAD2, SMAD3, SMAD4, SMARCA1, SMARCA4, SMARCD3, SMC2, SMO, SMPD1, SNAI1, SNAP25, SNCA, SNRNP40, SNRPA, SNTA1, SNW1, SNX1, SNX16, SNX5, SOD1, SOD2, SOS1, SOST, SOX2,
SOX8, SOX9, SP1, SP110, SP2, SP3, SPEN, SPI1, SPINT1, SPN, SPP1, SPPL2B, SPRY2, SRC, SREBF1, SREBF2, SRF, SRPK1, SRPRA, SRSF4, SSR1, SST, SSTR2, ST3GAL3, STAC,
STAG1, STAP1, STAT1, STAT2, STAT3, STAT5A, STAT5B, STAT6, STX16, SULT2A1, SUMO1, SUMO2, SUMO3, SUN1, SURF1, SYK, SYNE2, SYNM, TAC1, TACR1, TAF5, TAOK1, TAOK2, TAP1, TAS2R13,
TBC1D10A, TBCE, TBP, TBX1, TBX21, TBXA2R, TCF3, TCF4, TCF7L1, TCOF1, TEAD1, TEAD3, TEC, TEK, TERF2IP, TERT, TFAP2A, TFDP1, TFDP3, TFE3, TFEB, TFPI2, TG, TGFA, TGFB1,
TGFB2, TGFB3, TGFBR1, TGFBR2, THBS1, THPO, THRA, THRB, TIAL1, TIAM1, TICAM1, TIMP1, TIRAP, TK1, TLE1, TLE3, TLE5, TLK2, TLR1, TLR2, TLR3, TLR4, TLR5, TLR7, TLR9,
TLX2, TM9SF3, TMOD3, TNC, TNF, TNFRSF10A, TNFRSF10B, TNFRSF10C, TNFRSF10D, TNFRSF13C, TNFRSF1A, TNFRSF1B, TNFRSF8, TNFSF10, TNFSF11, TNFSF12, TNFSF12-TNFSF13, TNFSF13B, TNFSF4, TOP3B, TP53, TP73, TPM4, TPP2, TPSAB1,
TPSB2, TPTEP2-CSNK1E, TRA, TRA2B, TRAC, TRAF2, TRAF3, TRAF4, TRAF6, TRAF7, TRDN, TREH, TRERF1, TRH, TRHR, TRIM17, TRIM28, TRIM3, TRIM34, TRIP11, TROAP, TRPC6, TRPM7, TSC2, TSC22D3,
TTLL5, TTN, TTR, TUBA1A, TUBG1, TUBGCP2, TUBGCP5, TXK, TXNDC17, TYK2, UBAP1, UBE2N, UBE2NL, UBL5, UBTF, UCP1, UNC13A, UPF3B, USF1, USF2, USH1G, USP12, USP37, USP38, USP44,
USP47, VAMP3, VAV1, VCAM1, VDR, VEGFA, VHL, VIM, VIP, VIPR2, VSNL1, VTA1, VTN, WAS, WDR41, WDR6, WDR74, WDTC1, WNT1, WNT10B, WNT3A, WNT4, WNT5A, WNT7A, WNT7B,
WNT9A, WT1, XBP1, XDH, XKR8, XPO1, XRCC1, YBX1, YPEL2, YY1, ZAP70, ZBTB2, ZBTB33, ZC3H7A, ZCCHC10, ZCCHC7, ZDHHC7, ZEB1, ZFAND1, ZFPM1, ZFYVE21, ZMPSTE24, ZMYM2, ZNF117, ZNF143,
ZNF205, ZNF263, ZNF281, ZNF335, ZNF385A, ZNF490, ZNF593, ZNF595, ZNF708, ZNF716, ZNF718, ZNF726, ZNF728, ZNF732, ZNF90, ZRSR2, ZRSR2P1, ZSCAN2
